food allergy
Homo sapiens, Rat Genome Database disease ontology annotations

A hypersensitivity reaction type I disease that is an abnormal response to a food, triggered by the body's immune system.

Identifier: DOID:3044
Synonyms: food allergies; food hypersensitivity
Parent terms: is a gastrointestinal allergy; is a Immediate Hypersensitivity
Child terms with annotated genes: fruit allergy (2); milk allergy (5); egg allergy (1)
Evidence codes: EXP inferred from experiment; IAGP association of genotype and phenotype; IEP expression pattern; ISO sequence orthology

Genes annotated directly (20):
- FZD6 (frizzled class receptor 6): IAGP from ClinVar PMID:25741868
- OSMR (oncostatin M receptor): IAGP from ClinVar PMID:25741868
- ADNP (activity dependent neuroprotector homeobox): IAGP from ClinVar; IAGP from ClinVar PMID:25741868
- IL5 (interleukin 5): IEP PMID:22077487
- FLG (filaggrin): susceptibility, IAGP PMID:38564302
- DOCK8 (dedicator of cytokinesis 8): IAGP from ClinVar
- STAT3 (signal transducer and activator of transcription 3): IAGP from ClinVar
- SPINK5 (serine peptidase inhibitor Kazal type 5): IAGP from ClinVar PMID:25741868
- SLC11A1 (solute carrier family 11 member 1): EXP from CTD PMID:16597321
- IFNL3 (interferon lambda 3): EXP from CTD PMID:22295096
- IL13 (interleukin 13): ISO PMID:22038918
- NCF4 (neutrophil cytosolic factor 4): IAGP from ClinVar PMID:28492532
- SCN2A (sodium voltage-gated channel alpha subunit 2): IAGP from ClinVar PMID:16199547; IAGP from ClinVar PMID:18414213; IAGP from ClinVar PMID:25741868; 1 more
- GRIN2B (glutamate ionotropic receptor NMDA type subunit 2B): IAGP from ClinVar; IAGP from ClinVar PMID:25741868
- MADCAM1 (mucosal vascular addressin cell adhesion molecule 1): ISO PMID:14670821
- DYRK1A (dual specificity tyrosine phosphorylation regulated kinase 1A): IAGP from ClinVar PMID:25741868
- CARD11 (caspase recruitment domain family member 11): IAGP from ClinVar PMID:28492532
- PPP2R5D (protein phosphatase 2 regulatory subunit B'delta): IAGP from ClinVar
- NLRP3 (NLR family pyrin domain containing 3): EXP from CTD PMID:19767079
- STXBP1 (syntaxin binding protein 1): IAGP from ClinVar PMID:20887364; IAGP from ClinVar PMID:23708187

Further genes annotated to more specific terms (4):
AHR EZH1 PSMC5 VPS13B
